polyol transmembrane transport
Bos taurus, Gene Ontology annotations

The directed movement of polyols, any polyhydric alcohol, across a membrane.

Identifier: GO:0015791
Parent terms: is a organic hydroxy compound transport; is a transmembrane transport
Child terms with annotated genes: glycerol transmembrane transport (6); autoinducer AI-2 transmembrane transport (1)
Aspect: biological process
Evidence codes: ISS sequence or structural similarity

Genes annotated directly (1):
- AQP3 (aquaporin 3): involved in, ISS

Further genes annotated to more specific terms (6):
- TMEM245 (transmembrane protein 245)
- AQP1 (aquaporin 1)
- AQP9 (aquaporin 9)
- AQP7 (aquaporin 7)
- A0AAF6YHR7
- AQP2 (aquaporin 2)
